Compounds and their targets, Probes & Drugs
Organism: Homo sapiens

KCB-328: KCNH2 (biochemical pActivity 6.0)
PD190376: KCNH2 (biochemical pActivity 6.0); SCN5A (biochemical pActivity 5.8); SCN9A (biochemical pActivity 5.64)
PD190405: KCNH2 (biochemical pActivity 6.0); SCN5A (biochemical pActivity 7.7); SCN9A (biochemical pActivity 7.4)
PD190377: KCNH2 (biochemical pActivity 6.03); SCN9A (biochemical pActivity 7.15); SCN5A (biochemical pActivity 7.22)
PD242483: KCNH2 (biochemical pActivity 6.08); HRH3 (biochemical pActivity 8.31)
(R)-ONDANSETRON: KCNH2 (biochemical pActivity 6.09)
CORT 108297: KCNH2 (biochemical pActivity 6.1); NR3C1 (antagonist; biochemical pActivity 8.61; cellular pActivity 8.17; drug target)
PD190351: KCNH2 (biochemical pActivity 6.1); SCN9A (biochemical pActivity 5.74; cellular pActivity 5.75); SCN5A (biochemical pActivity 5.43; cellular pActivity 5.43)
TEGOBUVIR: KCNH2 (biochemical pActivity 6.1; cellular pActivity 6.1); NS5B (inhibitor; biochemical pActivity 8.54; drug target)
PD090833: KCNH2 (biochemical pActivity 6.2); CNR1 (biochemical pActivity 7.62; cellular pActivity 8.55)
PD084461: KCNH2 (biochemical pActivity 6.21); HDAC1 (cellular pActivity 7.7)
PMID24157366C35: KCNH2 (biochemical pActivity 6.23); PRCP (inhibitor; biochemical pActivity 10.1)
azimilide: KCNH2 (biochemical pActivity 6.25; cellular pActivity 6.05); KCNQ1 (blocker; biochemical pActivity 5.3; cellular pActivity 6.62)
CHEMBL468176: KCNH2 (biochemical pActivity 6.3); CNR1 (cellular pActivity 5.84); CNR2 (cellular pActivity 8.06)
PD168926: KCNH2 (biochemical pActivity 6.3); FGFR4 (covalent; biochemical pActivity 8.92; cellular pActivity 8.92)
(S)-CVN424: KCNH2 (biochemical pActivity 6.3); GPR6 (cellular pActivity 8.22)
SB-237376: KCNH2 (biochemical pActivity 6.38)
GSK299423: KCNH2 (biochemical pActivity 6.3; cellular pActivity 5.7); GYRA (biochemical pActivity 7.42); GYRB (biochemical pActivity 7.42)
PD083452: KCNH2 (biochemical pActivity 6.4); CCR5 (cellular pActivity 9.52)
PD083095: KCNH2 (biochemical pActivity 6.4); INSR (cellular pActivity 6.25); ALK (cellular pActivity 7.44)
PD199138: KCNH2 (biochemical pActivity 6.4); USP7 (biochemical pActivity 9.74; cellular pActivity 7.19)
PD090835: KCNH2 (biochemical pActivity 6.46); CNR1 (biochemical pActivity 8.23; cellular pActivity 8.55)
PF 06465469: KCNH2 (biochemical pActivity 6.52); ITK (covalent; biochemical pActivity 7.42; cellular pActivity 7.51); BTK (biochemical pActivity 8.7)
MCHr1 antagonist 2: KCNH2 (biochemical pActivity 6.61); MCHR1 (cellular pActivity 7.19); MCHR2 (cellular pActivity 7.6)
PD084398: KCNH2 (biochemical pActivity 6.62); HDAC3 (cellular pActivity 5.32); HDAC1 (cellular pActivity 7.89)
IACS-13909: KCNH2 (biochemical pActivity 6.7); PTPN11 (biochemical pActivity 7.75; cellular pActivity 7.64)
PD082853: KCNH2 (biochemical pActivity 6.74); HDAC3 (cellular pActivity 4.76); HDAC1 (cellular pActivity 7.8)
TERIKALANT FUMARATE: KCNH2 (biochemical pActivity 6.7; cellular pActivity 6.7)
PD190284: KCNH2 (biochemical pActivity 6.8); SCN5A (biochemical pActivity 4.93; cellular pActivity 4.93); SCN9A (biochemical pActivity 5.54; cellular pActivity 5.54)
PD177947: KCNH2 (biochemical pActivity 6.92); CNR2 (biochemical pActivity 5.39); CNR1 (biochemical pActivity 8.16)
TERIKALANT: KCNH2 (biochemical pActivity 7.06; cellular pActivity 6.6)
DM-6705: KCNH2 (biochemical pActivity 7.09)
PD169901: KCNH2 (biochemical pActivity 7.31); BTK (covalent; biochemical pActivity 8.51; cellular pActivity 7.24)
ALMOKALANT: KCNH2 (biochemical pActivity 7.45); ABCB11 (biochemical pActivity 4.25)
LUF7346: KCNH2 (biochemical pActivity 7.45; cellular pActivity 4.92)
PD242404: KCNH2 (biochemical pActivity 7.67); MCHR1 (cellular pActivity 6.96)
PD218755: KCNH2 (biochemical pActivity 7.68)
MK 499: KCNH2 (biochemical pActivity 7.68; cellular pActivity 7.47)
BRL-32872A: KCNH2 (biochemical pActivity 7.7)
PD242262: KCNH2 (biochemical pActivity 7.7); MCHR1 (cellular pActivity 6.72)
